Organism: Homo sapiens
Source: Probes & Drugs

Targets (4):
- GRIA1 (glutamate ionotropic receptor AMPA type subunit 1): antagonist; drug target
- GRIA2 (glutamate ionotropic receptor AMPA type subunit 2): antagonist; drug target
- GRIA3 (glutamate ionotropic receptor AMPA type subunit 3): antagonist; drug target
- GRIA4 (glutamate ionotropic receptor AMPA type subunit 4): antagonist; drug target

Compound: Becampanel
